Organism: Homo sapiens
Source: Enrichr library Elsevier Pathway Collection
Set type: genes taking part in a curated pathway
Resource: http://www.transgene.ru/disease-pathways/

Genes (11):
CALCA, PDE5A, ADRA2C, HTR2A, ACE, NOS3, RHOA, GSTM1, ROCK1, SNRNP70, EDN1

Gene list: Proteins Involved in Raynaud Disease
